Organism: Homo sapiens
Source: Human Phenotype Ontology gene annotations

Genes with this phenotype in their diseases (2):
- PNKD (PNKD metallo-beta-lactamase domain containing): paroxysmal nonkinesigenic dyskinesia 1 (OMIM:118800, 12/12)
- PRRT2 (proline rich transmembrane protein 2): episodic kinesigenic dyskinesia 1 (OMIM:128200); infantile convulsions and choreoathetosis (OMIM:602066, 10/24)

Phenotype: Paroxysmal choreoathetosis
Episodes of choreoathetosis that can occur following triggers such as quick voluntary movements.
Identifier: HP:0007098
Synonyms: Choreoathetosis, episodic; Choreoathetosis, intermittent
Parent terms: is a Choreoathetosis
